# prenatal lethality

Organism: Mus musculus
Source: Mouse Genome Informatics, Mammalian Phenotype annotations of single-gene genotypes
Further genes annotated only to more specific terms: 2953

death anytime between fertilization and birth (Mus: approximately E18.5)

Genes whose perturbation gives this phenotype (111):
- Chy6: Chy6/Chy6 PMID:12644183
- Rxra (retinoid X receptor alpha): Rxra<tm2Ipc>/Rxra<tm2Ipc> PMID:7923367
- Os (oligosyndactylism): Os/Os<+>
- Tfeb (transcription factor EB): Tfeb<tm1Est>/Tfeb<tm1Est> PMID:11930005
- Nudcd2 (NudC domain containing 2): Nudcd2<em1(IMPC)Bay>/Nudcd2<em1(IMPC)Bay>
- Ambra1 (autophagy/beclin 1 regulator 1): Ambra1<em1(IMPC)Bay>/Ambra1<em1(IMPC)Bay>
- Atg16l1 (autophagy related 16 like 1): Atg16l1<tm1a(EUCOMM)Wtsi>/Atg16l1<tm1a(EUCOMM)Wtsi> PMID:23973919
- Cars2 (cysteinyl-tRNA synthetase 2, mitochondrial): Cars2<em1Akai>/Cars2<em1Akai> PMID:29079736
- Mrps18c (mitochondrial ribosomal protein S18C): Mrps18c<tm1.1(KOMP)Vlcg>/Mrps18c<tm1.1(KOMP)Vlcg>
- Phgdh (3-phosphoglycerate dehydrogenase): Phgdh<tm1b(KOMP)Wtsi>/Phgdh<tm1b(KOMP)Wtsi>
- Mgrn1 (mahogunin, ring finger 1): Mgrn1<md-nc>/Mgrn1<md-nc> PMID:17075880
- Blm (Bloom syndrome, RecQ like helicase): Blm<tm2Brd>/Blm<tm2Brd> PMID:11101838
- Slc25a11 (solute carrier family 25 (mitochondrial carrier oxoglutarate carrier), member 11): Slc25a11<em1Syki>/Slc25a11<em1Syki> PMID:30686754
- Tm2d2 (TM2 domain containing 2): Tm2d2<em1(IMPC)Bay>/Tm2d2<em1(IMPC)Bay>
- Cyb5r1 (cytochrome b5 reductase 1): Cyb5r1<tm1a(KOMP)Wtsi>/Cyb5r1<tm1a(KOMP)Wtsi> PMID:37572089
- Mut1679: Mut1679/Mut1679
- Atp7a (ATPase, copper transporting, alpha polypeptide): Atp7a<Mo-14H>/Y PMID:8672124; Atp7a<Mo-to>/Y; Atp7a<Mo-18H>/Y
- Pitx2 (paired-like homeodomain transcription factor 2): Pitx2<tm1b(EUCOMM)Wtsi>/Pitx2<tm1b(EUCOMM)Wtsi>
- Pabpn1 (poly(A) binding protein, nuclear 1): Pabpn1<tm1.2Gpvl>/Pabpn1<tm1.2Gpvl> PMID:28575395; Pabpn1<tm2.2Gpvl>/Pabpn1<tm2.2Gpvl> PMID:28575395
- Cdh1 (cadherin 1): Cdh1<tm3.1Kem>/Cdh1<tm3.1Kem> PMID:15673570
- Lbr (lamin B receptor): Lbr<ic-2J>/Lbr<ic-2J> PMID:12490533; Lbr<ic-3J>/Lbr<ic-3J> PMID:12490533
- Gfi1b (growth factor independent 1B): Gfi1b<tm1b(EUCOMM)Hmgu>/Gfi1b<tm1b(EUCOMM)Hmgu>
- Wt1 (WT1 transcription factor): Wt1<tm1Vih>/Wt1<tm1Vih> PMID:15509792
- Shc1 (src homology 2 domain-containing transforming protein C1): Shc1<tm7Paw>/Shc1<tm7Paw> PMID:17626887
- Utp20 (UTP20 small subunit processome component): Utp20<em1(IMPC)J>/Utp20<em1(IMPC)J>
- Gas5 (growth arrest specific 5): Gas5<em1Gpt>/Gas5<em1Gpt> PMID:33006314
- Nsdhl (NAD(P) dependent steroid dehydrogenase-like): Nsdhl<Bpa-7H>/Y PMID:14567972
- Dkf: Dkf/Dkf
- Pdgfra (platelet derived growth factor receptor, alpha polypeptide): Pdgfra<tm11(EGFP)Sor>/Pdgfra<tm11(EGFP)Sor> PMID:12748302
- Lmo2 (LIM domain only 2): Lmo2<tm4Thr>/Lmo2<tm4Thr> PMID:10618416
- Gcm1 (glial cells missing homolog 1): Gcm1<tm1Weg>/Gcm1<tm1Weg> PMID:10713170
- Ppard (peroxisome proliferator activator receptor delta): Ppard<tm1Jps>/Ppard<tm1Jps> PMID:10866668
- Copb2 (COPI coat complex subunit beta 2): Copb2<em1(IMPC)Bay>/Copb2<em1(IMPC)Bay>
- Ccbe1 (collagen and calcium binding EGF domains 1): Ccbe1<tm1Mlkn>/Ccbe1<tm1Mlkn> PMID:23426945
- Patz1 (POZ (BTB) and AT hook containing zinc finger 1): Patz1<tm1.1Welm>/Patz1<tm1.1Welm> PMID:20383150
- Cyl (curly tail lethal): Cyl/Cyl
- Plpp3 (phospholipid phosphatase 3): Plpp3<tm2Stw>/Plpp3<tm2Stw> PMID:19123136
- Porcn (porcupine O-acyltransferase): Porcn<Gt(CSD256)Byg>/Y PMID:22412863
- Jarid2 (jumonji and AT-rich interaction domain containing 2): Jarid2<Gt(pGT1.8geo)6Pgr>/Jarid2<Gt(pGT1.8geo)6Pgr> PMID:9626493
- Kit (Kit proto-oncogene receptor tyrosine kinase): Kit<W>/Kit<W> PMID:14869351
- Cox7c (cytochrome c oxidase subunit 7C): Cox7c<tm1b(KOMP)Mbp>/Cox7c<tm1b(KOMP)Mbp>
- Plagl1 (pleiomorphic adenoma gene-like 1): Plagl1<Gt(OST181461)Lex>/Plagl1<+> PMID:20167925
- Gt(OST75692)Lex: Gt(OST75692)Lex/Gt(OST75692)Lex PMID:9560157
- Kmt2a (lysine (K)-specific methyltransferase 2A): Kmt2a<tm2(MLLT3)Thr>/Kmt2a<tm2(MLLT3)Thr> PMID:10393173
- Sucla2 (succinate-Coenzyme A ligase, ADP-forming, beta subunit): Sucla2<Gt(IST10208H1)Tigm>/Sucla2<Gt(IST10208H1)Tigm> PMID:27496549
- Sgo1 (shugoshin 1): Sgo1<Gt(neo-btk)1Dai>/Sgo1<Gt(neo-btk)1Dai> PMID:22262168
- Es3 (esterase 3): Es3<c-nH>/Es3<c-nH> PMID:12644183
- Vegfc (vascular endothelial growth factor C): Vegfc<tm1Ali>/Vegfc<tm1Ali> PMID:18519586
- Ndufs6 (NADH:ubiquinone oxidoreductase core subunit S6): Ndufs6<em1(IMPC)Bay>/Ndufs6<em1(IMPC)Bay>
- Gena127: Gena127/Gena127
- Senp1 (SUMO1/sentrin specific peptidase 1): Senp1<m1Mku>/Senp1<m1Mku> PMID:15020257
- t (t-complex): t<6>/t<h17> PMID:924142
- Slk (STE20-like kinase): Slk<em1(IMPC)Bay>/Slk<em1(IMPC)Bay>
- Gnas (GNAS complex locus): Gnas<tm4Lsw>/Gnas<tm4Lsw> PMID:15883378
- Rab40c (Rab40C, member RAS oncogene family): Rab40c<tm1b(KOMP)Wtsi>/Rab40c<tm1b(KOMP)Wtsi>
- Gli3 (GLI-Kruppel family member GLI3): Gli3<Xt-3H>/Gli3<Xt-3H>
- Raf1 (Raf1 proto-oncogene, serine/threonine kinase): Raf1<tm1Ulb>/Raf1<tm1Ulb> PMID:11296227
- Cnep1r1 (CTD nuclear envelope phosphatase 1 regulatory subunit 1): Cnep1r1<em1(IMPC)J>/Cnep1r1<em1(IMPC)J>
- Socs3 (suppressor of cytokine signaling 3): Socs3<tm2.1Wsa>/Socs3<tm2.1Wsa> PMID:12754505
- Hw: Hw/Hw
- Sub1 (SUB1 homolog, transcriptional regulator): Sub1<tm1.2Ics>/Sub1<tm1.2Ics> PMID:27471272
- Axin1 (axin 1): Axin1<Fu-ki>/Axin1<Fu-ki>
- Crebbp (CREB binding protein): Crebbp<tm1.1Ltz>/Crebbp<tm1.1Ltz> PMID:15452871
- Bmp5 (bone morphogenetic protein 5): Bmp5<se-20H>/Bmp5<se-20H> PMID:12644183
- Fgf8 (fibroblast growth factor 8): Fgf8<tm1Mrc>/Fgf8<tm1Mrc> PMID:11101845
- Suclg2 (succinate-Coenzyme A ligase, GDP-forming, beta subunit): Suclg2<Gt(Ayu21-KBW131)Imeg>/Suclg2<Gt(Ayu21-KBW131)Imeg> PMID:27496549
- Ly6e (lymphocyte antigen 6 family member E): Ly6e<em1(IMPC)Bay>/Ly6e<em1(IMPC)Bay>
- Aff3 (AF4/FMR2 family, member 3): Aff3<em1Xen>/Aff3<+> PMID:33961779; Aff3<em1Andg>/Aff3<+> PMID:33961779
- Mlph (melanophilin): l1Rk3/l1Rk3 PMID:11504925
- Abcb7 (ATP-binding cassette, sub-family B member 7): Abcb7<tm1.1Mdf>/Abcb7<+> PMID:16467350; Abcb7<tm1.1Mdf>/Y PMID:16467350
- Sta (autosomal striping): Sta/Sta
- Lrp6 (low density lipoprotein receptor-related protein 6): Lrp6<Cd>/Lrp6<Gt(Ex187)Byg> PMID:16126904
- Cox18 (cytochrome c oxidase assembly protein 18): Cox18<em1(IMPC)J>/Cox18<em1(IMPC)J>
- Ptch1 (patched 1): Ptch1<tm1.1Bjw>/Ptch1<tm1.1Bjw> PMID:12872247
- Gars1 (glycyl-tRNA synthetase 1): Gars1<Gt(XM256)6Byg>/Gars1<C201R> PMID:22144914
- Pfdn5 (prefoldin 5): Pfdn5<tm1b(EUCOMM)Wtsi>/Pfdn5<tm1b(EUCOMM)Wtsi>
- Zmym2 (zinc finger, MYM-type 2): Zmym2<m1Anu>/Zmym2<m1Anu>
- T (brachyury, T-box transcription factor T): T<c-2H>/T<c-2H>
- Mut1083: Mut1083/Mut1083
- Pparg (peroxisome proliferator activated receptor gamma): Pparg<tm1Wwah>/Pparg<tm1Wwah> PMID:11514592
- Kdm8 (lysine (K)-specific demethylase 8): Kdm8<tm1Tasu>/Kdm8<tm1Tasu> PMID:22241836
- Mef2c (myocyte enhancer factor 2C): Mef2c<m1Anu>/Mef2c<m1Anu>
- Isyna1 (myo-inositol 1-phosphate synthase A1): Isyna1<em1(IMPC)Bay>/Isyna1<em1(IMPC)Bay>
- Gpi1 (glucose-6-phosphate isomerase 1): Gpi1<b-m3Neu>/Gpi1<b-m3Neu> PMID:1582174; Gpi1<b-M5H>/Gpi1<b-M5H> PMID:12644183
- Specc1l (sperm antigen with calponin homology and coiled-coil domains 1-like): Specc1l<Gt(DTM096)Byg>/Specc1l<+> PMID:26787558; Specc1l<Gt(RRH048)Byg>/Specc1l<+> PMID:26787558
- Bmpr1a (bone morphogenetic protein receptor, type 1A): Bmpr1a<tm2.2Bhr>/Bmpr1a<tm2.2Bhr> PMID:11857780
- Tm2d1 (TM2 domain containing 1): Tm2d1<em1(IMPC)Bay>/Tm2d1<em1(IMPC)Bay>
- Ttc7b (tetratricopeptide repeat domain 7B): Ttc7b<em1(IMPC)J>/Ttc7b<em1(IMPC)J>
- Mut1696: Mut1696/Mut1696
- Cgct (congenital cataract): Cgct/Cgct PMID:5075900
- Hoxd (homeobox D cluster): Hoxd<tm12Ddu>/Hoxd<+> PMID:15192229
- Vps36 (vacuolar protein sorting 36): Vps36<em1(IMPC)J>/Vps36<em1(IMPC)J>
- Ve (velvet coat): Ve/Ve PMID:7338714
- Celsr1 (cadherin, EGF LAG seven-pass G-type receptor 1): Celsr1<ctb-2J>/Celsr1<ctb-2J>
- Rit1 (Ras-like without CAAX 1): Rit1<tm1.1Tumg>/Rit1<tm1.1Tumg> PMID:30898653
- Wdr59 (WD repeat domain 59): Wdr59<tm1b(EUCOMM)Wtsi>/Wdr59<tm1b(EUCOMM)Wtsi>
- Tsix (X (inactive)-specific transcript, opposite strand): Tsix<tm2Jtl>/Tsix<+> PMID:10520993
- Fgf4 (fibroblast growth factor 4): Fgf4<tm2Mrc>/Fgf4<tm2Mrc> PMID:10662638
- Plod2 (procollagen lysine, 2-oxoglutarate 5-dioxygenase 2): Plod2<em1(IMPC)J>/Plod2<em1(IMPC)J>
- Vps26c (VPS26 endosomal protein sorting factor C): Vps26c<em1(IMPC)J>/Vps26c<em1(IMPC)J>
- Mut1275: Mut1275/Mut1275
- Erbb2 (erb-b2 receptor tyrosine kinase 2): Erbb2<tm8(Erbb2)Mul>/Erbb2<tm8(Erbb2)Mul> PMID:10716706
- Amt (aminomethyltransferase): Amt<Gt(OST181110)Lex>/Amt<Gt(OST181110)Lex> PMID:22171071
- Shmt2 (serine hydroxymethyltransferase 2 (mitochondrial)): Shmt2<em1(IMPC)Bay>/Shmt2<em1(IMPC)Bay>
- Tyr (tyrosinase): Tyr<c-OR15Q>/Tyr<c-OR15Q> PMID:2304907
- Gata3 (GATA binding protein 3): Gata3<tm1Jeng>/Gata3<tm1Jeng> PMID:7550312
- Smarcd3 (SWI/SNF related BAF chromatin remodeling complex subunit D3): Smarcd3<em1(IMPC)J>/Smarcd3<em1(IMPC)J>
- Zfp568 (zinc finger protein 568): Zfp568<chato>/Zfp568<chato> PMID:18701545
- a (nonagouti): a<jl10>/a<jl10> PMID:1896452; a<jl41>/a<jl41> PMID:1896452; a<jl85>/a<jl85> PMID:1896452; 2 more
- Oca2 (oculocutaneous albinism II): Oca2<p-81H>/Oca2<p-81H> PMID:1495987; Oca2<p-132G>/Oca2<p-132G> PMID:8601493; Oca2<p-96H>/Oca2<p-96H>; 3 more
- Muth1: Muth1/Y

Identifier: MP:0002080
Synonyms: antenatal lethality; survival: prenatal lethality
Parent terms: is a preweaning lethality
Child terms with annotated genes: lethality throughout fetal growth and development (445); prenatal lethality, complete penetrance (1928); prenatal lethality, incomplete penetrance (763); prenatal lethality prior to heart atrial septation (2392)
